# response to retinoic acid (GO:0032526)

Organism: Homo sapiens
Source: miEAA, GO Annotations indirect mature

microRNAs (511):
hsa-let-7a-5p hsa-let-7b-5p hsa-let-7c-5p hsa-let-7d-5p hsa-let-7e-5p hsa-let-7f-5p hsa-let-7g-5p hsa-let-7i-5p hsa-miR-1-3p hsa-miR-103a-2-5p hsa-miR-106a-3p hsa-miR-106a-5p hsa-miR-106b-5p hsa-miR-10a-5p hsa-miR-10b-5p hsa-miR-1183 hsa-miR-1193 hsa-miR-1200 hsa-miR-1207-5p hsa-miR-122-5p hsa-miR-1229-3p hsa-miR-1233-5p hsa-miR-1236-3p hsa-miR-1237-5p hsa-miR-124-3p
hsa-miR-1244 hsa-miR-1249-5p hsa-miR-1253 hsa-miR-125a-5p hsa-miR-125b-5p hsa-miR-1271-5p hsa-miR-1273h-5p hsa-miR-1275 hsa-miR-1277-5p hsa-miR-128-3p hsa-miR-129-1-3p hsa-miR-129-2-3p hsa-miR-1295b-5p hsa-miR-1304-3p hsa-miR-1307-3p hsa-miR-130b-5p hsa-miR-1321 hsa-miR-135a-5p hsa-miR-135b-5p hsa-miR-138-5p hsa-miR-140-3p hsa-miR-140-5p hsa-miR-141-3p hsa-miR-141-5p hsa-miR-1468-3p
hsa-miR-149-3p hsa-miR-154-5p hsa-miR-155-5p hsa-miR-15a-5p hsa-miR-15b-5p hsa-miR-16-2-3p hsa-miR-16-5p hsa-miR-17-5p hsa-miR-181a-5p hsa-miR-181b-5p hsa-miR-181c-5p hsa-miR-182-5p hsa-miR-1825 hsa-miR-1827 hsa-miR-183-5p hsa-miR-185-5p hsa-miR-1910-3p hsa-miR-1912-3p hsa-miR-1915-3p hsa-miR-192-5p hsa-miR-193b-3p hsa-miR-194-3p hsa-miR-195-3p hsa-miR-195-5p hsa-miR-196a-5p
hsa-miR-196b-5p hsa-miR-197-3p hsa-miR-1976 hsa-miR-199a-3p hsa-miR-199a-5p hsa-miR-199b-3p hsa-miR-199b-5p hsa-miR-200a-3p hsa-miR-200b-3p hsa-miR-200c-3p hsa-miR-203a-3p hsa-miR-204-5p hsa-miR-2054 hsa-miR-20a-5p hsa-miR-20b-5p hsa-miR-211-5p hsa-miR-2115-3p hsa-miR-215-3p hsa-miR-215-5p hsa-miR-218-5p hsa-miR-222-5p hsa-miR-2355-5p hsa-miR-24-3p hsa-miR-2467-3p hsa-miR-25-3p
hsa-miR-2681-5p hsa-miR-26b-5p hsa-miR-27a-3p hsa-miR-27a-5p hsa-miR-27b-3p hsa-miR-298 hsa-miR-302a-3p hsa-miR-302b-3p hsa-miR-302b-5p hsa-miR-302c-3p hsa-miR-302d-3p hsa-miR-302d-5p hsa-miR-302e hsa-miR-3074-5p hsa-miR-30b-3p hsa-miR-3120-5p hsa-miR-3125 hsa-miR-3127-3p hsa-miR-3129-5p hsa-miR-3150b-3p hsa-miR-3151-3p hsa-miR-3154 hsa-miR-3156-3p hsa-miR-3158-5p hsa-miR-3159
hsa-miR-3160-3p hsa-miR-3163 hsa-miR-3173-3p hsa-miR-3175 hsa-miR-3180 hsa-miR-3180-3p hsa-miR-3180-5p hsa-miR-3185 hsa-miR-3189-5p hsa-miR-3190-3p hsa-miR-3192-3p hsa-miR-3192-5p hsa-miR-3196 hsa-miR-32-5p hsa-miR-320c hsa-miR-320e hsa-miR-324-3p hsa-miR-328-5p hsa-miR-329-5p hsa-miR-331-3p hsa-miR-331-5p hsa-miR-335-5p hsa-miR-338-3p hsa-miR-346 hsa-miR-34c-5p
hsa-miR-3606-3p hsa-miR-3609 hsa-miR-3612 hsa-miR-3613-3p hsa-miR-3614-5p hsa-miR-3616-5p hsa-miR-3620-3p hsa-miR-363-3p hsa-miR-367-3p hsa-miR-3679-3p hsa-miR-3681-5p hsa-miR-3689a-3p hsa-miR-3689b-3p hsa-miR-3689c hsa-miR-3689d hsa-miR-3692-3p hsa-miR-370-3p hsa-miR-370-5p hsa-miR-3714 hsa-miR-372-3p hsa-miR-373-3p hsa-miR-375-3p hsa-miR-377-5p hsa-miR-378a-5p hsa-miR-383-3p
hsa-miR-383-5p hsa-miR-3916 hsa-miR-3925-3p hsa-miR-3927-3p hsa-miR-3940-3p hsa-miR-3960 hsa-miR-3977 hsa-miR-412-3p hsa-miR-423-3p hsa-miR-425-3p hsa-miR-4257 hsa-miR-4258 hsa-miR-4266 hsa-miR-4268 hsa-miR-4270 hsa-miR-4271 hsa-miR-4273 hsa-miR-4278 hsa-miR-4280 hsa-miR-4284 hsa-miR-4287 hsa-miR-429 hsa-miR-4293 hsa-miR-4301 hsa-miR-4306
hsa-miR-4323 hsa-miR-4324 hsa-miR-4325 hsa-miR-4418 hsa-miR-4433a-3p hsa-miR-4434 hsa-miR-4436b-5p hsa-miR-4441 hsa-miR-4458 hsa-miR-4463 hsa-miR-4464 hsa-miR-4467 hsa-miR-4487 hsa-miR-4488 hsa-miR-4500 hsa-miR-4510 hsa-miR-4512 hsa-miR-4516 hsa-miR-451a hsa-miR-4520-2-3p hsa-miR-4520-3p hsa-miR-4524b-3p hsa-miR-4525 hsa-miR-4529-3p hsa-miR-4530
hsa-miR-4531 hsa-miR-455-3p hsa-miR-4638-5p hsa-miR-4641 hsa-miR-4643 hsa-miR-4644 hsa-miR-4659a-3p hsa-miR-4659b-3p hsa-miR-4665-5p hsa-miR-4667-3p hsa-miR-4668-5p hsa-miR-4684-3p hsa-miR-4685-3p hsa-miR-4695-5p hsa-miR-4697-5p hsa-miR-4698 hsa-miR-4699-5p hsa-miR-4700-3p hsa-miR-4716-3p hsa-miR-4720-3p hsa-miR-4722-3p hsa-miR-4723-5p hsa-miR-4724-3p hsa-miR-4725-3p hsa-miR-4726-3p
hsa-miR-4728-5p hsa-miR-4733-5p hsa-miR-4734 hsa-miR-4736 hsa-miR-4739 hsa-miR-4747-5p hsa-miR-4748 hsa-miR-4753-3p hsa-miR-4756-5p hsa-miR-4763-3p hsa-miR-4764-3p hsa-miR-4768-3p hsa-miR-4768-5p hsa-miR-4769-3p hsa-miR-4772-3p hsa-miR-4772-5p hsa-miR-4778-3p hsa-miR-4779 hsa-miR-4784 hsa-miR-4789-3p hsa-miR-4794 hsa-miR-4795-5p hsa-miR-4796-3p hsa-miR-4800-3p hsa-miR-4802-3p
hsa-miR-484 hsa-miR-486-3p hsa-miR-488-5p hsa-miR-490-3p hsa-miR-498-5p hsa-miR-5001-3p hsa-miR-5002-3p hsa-miR-5002-5p hsa-miR-5007-5p hsa-miR-5010-5p hsa-miR-504-3p hsa-miR-505-3p hsa-miR-5088-5p hsa-miR-509-3-5p hsa-miR-509-5p hsa-miR-513a-3p hsa-miR-513a-5p hsa-miR-513b-3p hsa-miR-513c-3p hsa-miR-515-5p hsa-miR-5189-3p hsa-miR-5193 hsa-miR-5196-5p hsa-miR-519a-3p hsa-miR-519b-3p
hsa-miR-519c-3p hsa-miR-519d-3p hsa-miR-519e-5p hsa-miR-520a-3p hsa-miR-520a-5p hsa-miR-520b-3p hsa-miR-520c-3p hsa-miR-520d-3p hsa-miR-520e-3p hsa-miR-525-5p hsa-miR-526b-3p hsa-miR-526b-5p hsa-miR-541-5p hsa-miR-544b hsa-miR-548a-5p hsa-miR-548ab hsa-miR-548ad-5p hsa-miR-548ae-5p hsa-miR-548ah-5p hsa-miR-548aj-5p hsa-miR-548ak hsa-miR-548am-5p hsa-miR-548ao-5p hsa-miR-548ap-5p hsa-miR-548aq-5p
hsa-miR-548ar-5p hsa-miR-548as-5p hsa-miR-548au-5p hsa-miR-548aw hsa-miR-548ax hsa-miR-548ay-5p hsa-miR-548az-5p hsa-miR-548b-5p hsa-miR-548bb-5p hsa-miR-548c-5p hsa-miR-548d-5p hsa-miR-548f-5p hsa-miR-548g-5p hsa-miR-548h-5p hsa-miR-548i hsa-miR-548j-5p hsa-miR-548n hsa-miR-548o-5p hsa-miR-548t-5p hsa-miR-548v hsa-miR-548w hsa-miR-548x-5p hsa-miR-548y hsa-miR-558 hsa-miR-5589-3p
hsa-miR-559 hsa-miR-564 hsa-miR-568 hsa-miR-5693 hsa-miR-5698 hsa-miR-5701 hsa-miR-5703 hsa-miR-573 hsa-miR-574-3p hsa-miR-596 hsa-miR-603 hsa-miR-605-3p hsa-miR-6076 hsa-miR-6077 hsa-miR-6083 hsa-miR-6086 hsa-miR-6127 hsa-miR-6129 hsa-miR-6130 hsa-miR-6133 hsa-miR-615-3p hsa-miR-621 hsa-miR-625-5p hsa-miR-627-3p hsa-miR-6499-3p
hsa-miR-650 hsa-miR-6509-5p hsa-miR-6511a-3p hsa-miR-6511a-5p hsa-miR-6511b-3p hsa-miR-6512-3p hsa-miR-6515-3p hsa-miR-6516-5p hsa-miR-653-5p hsa-miR-660-3p hsa-miR-664a-5p hsa-miR-6720-5p hsa-miR-6727-3p hsa-miR-6731-5p hsa-miR-6732-5p hsa-miR-6739-3p hsa-miR-6741-3p hsa-miR-6746-5p hsa-miR-6747-3p hsa-miR-6749-3p hsa-miR-6751-5p hsa-miR-6753-3p hsa-miR-6754-3p hsa-miR-6754-5p hsa-miR-6756-3p
hsa-miR-6757-3p hsa-miR-6758-5p hsa-miR-6760-5p hsa-miR-6761-5p hsa-miR-6764-5p hsa-miR-6769a-3p hsa-miR-6770-5p hsa-miR-6771-5p hsa-miR-6773-3p hsa-miR-6777-3p hsa-miR-6778-3p hsa-miR-6778-5p hsa-miR-6779-5p hsa-miR-6780a-5p hsa-miR-6780b-5p hsa-miR-6782-3p hsa-miR-6783-5p hsa-miR-6784-3p hsa-miR-6785-5p hsa-miR-6791-3p hsa-miR-6793-3p hsa-miR-6794-5p hsa-miR-6797-3p hsa-miR-6797-5p hsa-miR-6798-5p
hsa-miR-6799-5p hsa-miR-6803-5p hsa-miR-6805-5p hsa-miR-6808-5p hsa-miR-6809-3p hsa-miR-6815-3p hsa-miR-6816-5p hsa-miR-6817-3p hsa-miR-6817-5p hsa-miR-6829-3p hsa-miR-6831-5p hsa-miR-6832-3p hsa-miR-6833-3p hsa-miR-6835-5p hsa-miR-6836-3p hsa-miR-6840-3p hsa-miR-6846-5p hsa-miR-6848-5p hsa-miR-6849-3p hsa-miR-6849-5p hsa-miR-6851-5p hsa-miR-6856-3p hsa-miR-6856-5p hsa-miR-6859-5p hsa-miR-6862-3p
hsa-miR-6865-3p hsa-miR-6869-5p hsa-miR-6870-5p hsa-miR-6873-3p hsa-miR-6873-5p hsa-miR-6875-3p hsa-miR-6878-5p hsa-miR-6882-3p hsa-miR-6883-5p hsa-miR-6885-5p hsa-miR-6886-3p hsa-miR-6888-3p hsa-miR-6890-3p hsa-miR-6891-5p hsa-miR-6893-3p hsa-miR-6893-5p hsa-miR-7-5p hsa-miR-7106-5p hsa-miR-7107-3p hsa-miR-7109-5p hsa-miR-7110-3p hsa-miR-7111-5p hsa-miR-7150 hsa-miR-7152-5p hsa-miR-7156-5p
hsa-miR-744-3p hsa-miR-7515 hsa-miR-760 hsa-miR-765 hsa-miR-766-3p hsa-miR-766-5p hsa-miR-7702 hsa-miR-7703 hsa-miR-7850-5p hsa-miR-7851-3p hsa-miR-7854-3p hsa-miR-7977 hsa-miR-8063 hsa-miR-8072 hsa-miR-8085 hsa-miR-8485 hsa-miR-874-3p hsa-miR-877-5p hsa-miR-889-3p hsa-miR-889-5p hsa-miR-891a-3p hsa-miR-891a-5p hsa-miR-891b hsa-miR-892b hsa-miR-9-5p
hsa-miR-92a-3p hsa-miR-92b-3p hsa-miR-93-5p hsa-miR-936 hsa-miR-940 hsa-miR-942-3p hsa-miR-942-5p hsa-miR-943 hsa-miR-944 hsa-miR-96-5p hsa-miR-98-5p
